Gene set: chr2q12
Species: Homo sapiens
Database: MSigDB 2026.2.Hs, positional gene sets
Description: Ensembl 116 genes in cytogenetic band chr2q12
Exact source: Ensembl 116 human gene annotation on the GRCh38.p14 reference chromosomes only.

Members (83):
TGFBRAP1, ENSG00000227157, MRPS9-AS2, RGPD3, LINC02946, LINC01159, WASF1P1, TSLIG2, CAPZBP1, ENSG00000234162, LINC01831, SNORA72, RPL23AP27, SRSF3P5, LINC01886, ST6GAL2-IT1, RPL22P8, LINC01796, SETD6P1, AHCYP3, IL18R1, ST6GAL2, CD8B2, HMGB3P11, CRLF3P1,
IL1R1-AS1, MRPS9, ILRUNP1, POU3F3, ENSG00000298919, IL33R, SULT1C2P2, LINC01103, MRPS9-AS1, ANAPC1P6, IL18RAP, ACTP1, SRSF3P4, SLC5A7, SLC9A2, GPR45, RPS21P2, UXS1, SULT1C3, RPL27AP4, CFAP144P2, NCK2, GCC2-AS1, LINC01965, PPP1R2P5,
LINC01594, GMCL1P2, LINC01102, RPL22P10, LINC01885, ROSSALIND, SULT1C5P, ENSG00000236109, RGPD4, LINC01593, LINC01789, EEF1A1P12, SULT1C4, LIMS1, PANTR1, SMIM12P1, MIR4772, SLC67A2, SDR42E1P5, RGPD4-DT, ECRG4, LIMS1-AS1, SLC9A4, TMEM182, FHL2,
GACAT1, GCC2, C2orf49-DT, TGFBRAP1-AS1, LINC01935, PLGLA, SULT1C2, IL36R
